Organism: Mus musculus
Source: Mouse Genome Informatics, Mammalian Phenotype annotations of single-gene genotypes

Genes whose perturbation gives this phenotype (20):
- Clcnkb (chloride channel, voltage-sensitive Kb): Clcnkb<em1Haca>/Clcnkb<em1Haca> PMID:27421685
- Vav3 (vav guanine nucleotide exchange factor 3): Vav3<tm1Xrb>/Vav3<tm1Xrb> PMID:16767097
- Nos3 (nitric oxide synthase 3, endothelial cell): Nos3<tm1Unc>/Nos3<tm1Unc> PMID:8917564
- Cyp11b2 (cytochrome P450, family 11, subfamily b, polypeptide 2): Cyp11b2<tm1Hsk>/Cyp11b2<tm1Hsk> PMID:15731365
- Ncf1 (neutrophil cytosolic factor 1): Ncf1<tm1Shl>/Ncf1<tm1Shl> PMID:16843452
- Tgfb1 (transforming growth factor, beta 1): Tgfb1<tm1.1Mki>/Tgfb1<tm1.1Mki> PMID:23503843
- Slc12a1 (solute carrier family 12, member 1): Slc12a1<tm2Haca>/Slc12a1<tm2Haca> PMID:17215439
- Vamp8 (vesicle-associated membrane protein 8): Vamp8<tm1.1Hong>/Vamp8<tm1.1Hong> PMID:19841070
- Vav2 (vav guanine nucleotide exchange factor 2): Vav2<tm1Tnr>/Vav2<tm1Tnr> PMID:17202406
- Eln (elastin): Eln<tm1Dyl>/Eln<+> PMID:14597767
- Agtr1a (angiotensin II receptor, type 1a): Agtr1a<tm1Afu>/Agtr1a<tm1Afu> PMID:7642517
- Wnk4 (WNK lysine deficient protein kinase 4): Wnk4<tm1Pfi>/Wnk4<tm1Pfi> PMID:22550170
- Agt (angiotensinogen): Agt<tm1Afu>/Agt<tm1Afu> PMID:11606482; Agt<tm1Unc>/Agt<+> PMID:7708716
- Clcn2 (chloride channel, voltage-sensitive 2): Clcn2<tm1Tjj>/Clcn2<tm1Tjj> PMID:31727896
- Myh11 (myosin, heavy polypeptide 11, smooth muscle): Myh11<tm1Bdr>/Myh11<tm1Bdr> PMID:10854329
- Vdr (vitamin D (1,25-dihydroxyvitamin D3) receptor): Vdr<tm1Mbd>/Vdr<tm1Mbd> PMID:12122115
- Slc4a4 (solute carrier family 4 (anion exchanger), member 4): Slc4a4<tm1.1Slin>/Slc4a4<tm1.1Slin> PMID:21228764
- Ace (angiotensin I converting enzyme): Ace<tm1Keb>/Ace<tm5Keb> PMID:14757757
- Gja5 (gap junction protein, alpha 5): Gja5<tm2.1Kwi>/Gja5<tm2.1Kwi> PMID:21597036
- Nr3c2 (nuclear receptor subfamily 3, group C, member 2): Nr3c2<tm1Gsc>/Nr3c2<tm1Gsc> PMID:9689096; Nr3c2<tm1Gsc>/Nr3c2<+> PMID:9689096

Phenotype: increased circulating renin level
elevated blood level of the enzyme which is secreted by the kidney and cleaves a bond in angiotensionogen to generate angiotensin I
Identifier: MP:0003352
Parent terms: is a abnormal circulating renin level; is a increased circulating enzyme level
